# positive regulation of protein localization to mitochondrion

Organism: Xenopus tropicalis
Source: Gene Ontology annotations
Aspect: biological process
Evidence codes: IBA biological aspect of ancestor

Any process that activates or increases the frequency, rate or extent of protein localization to mitochondrion.

Genes annotated directly (1):
- tomm7 (translocase of outer mitochondrial membrane 7 homolog): involved in, IBA

Identifier: GO:1903749
Parent terms: is a regulation of protein localization to mitochondrion; is a positive regulation of protein localization
Regulates: positively regulates protein localization to mitochondrion
